Transcription factor: PAX9 (paired box 9)
Species: Homo sapiens
Database: ChEA3 tissue library, brain
Content: genes co-expressed with the factor in samples of this tissue

Co-expressed genes (300):
RP11-274B21.4, MTATP6P3, RP11-274B21.3, SULT1A4, XXBAC-BPG34I8.3, RP11-12A20.4, LRRC31, SMARCE1P1, SLC28A3, LINC00265-2P, CBFB, HSD3BP1, POLR3DP1, RP11-639F1.2, GOLGA6B, PLIN3, AIG1, OR6M1, RP11-382D8.5, GNPAT, GOLGA2P9, RP1-28C20.1, HP, COL4A3, WDR3,
RP11-89K11.1, TRIM49B, MPZ, RP11-261C10.7, CIAO1, SCB-64M4.1, GAPDHP74, DRAP1, DYNC2I2, HOXA11, SULT1A3, PANK1, COL25A1, NDUFA7, NAT16, RNF123, ERVK3-1, TMEM191A, RP11-291L22.9, FPR3, FAM8A3P, GPR21, PIGQ, DRD4, SLC44A3-AS1,
EVPL, AL691477.1, CCDC40, FEN1, ANGPTL6, RP11-229P13.2, SEC13, MTATP8P2, AC145141.1, RP11-244E17.1, LST1, PMCHL2, EVC, RP4-669L17.8, HMGB3P19, NAA35, BET1P1, ZNF622, DLEC1P1, LDLR, XDH, RP11-339A11.1, FADS1, RP11-376N17.4, DDX50,
RP1-177A13.1, CWF19L2, PBLD, MIMS3P, SRL, DIAPH3, FRG2, DDX21, EIF4A1P9, RPL22P11, CTD-2501B8.1, CDK12, RP11-256K9.1, SLC25A5P1, PLEKHG4B, TERF1P2, SH3GL1P1, SRCAP, PDLIM1P4, RP11-10G12.2, MLYCD, PPP6R3, MTCO3P13, AREG, MC2R,
ELOCP33, RP11-710M11.1, KRT8P18, SDHB, NKX2-8, GLTPD2, KDM2A, ZC2HC1C, HMGN2P25, RP11-198M15.1, C2, C19orf33, NEB, SHROOM4, CERS2, NOP58, AFAP1L1, SFN, DOCK8, LAMB3, FOXP3, UCN, MTCYBP18, KRT80, KRT7,
FMO1, MT1B, SRP54-AS1, RNF225, PMS2P9, CLMN, EIF4HP2, NICN1, SLC38A7, GPRC5A, LRRC47, MST1R, PNP, SLC22A11, POU5F1P6, IQANK1, RP11-1113L8.6, RHOD, TERF1P4, UBE2Q2P2, ATP5MGL, FBXW10, AMZ1, RP11-531F16.3, OR7A3P,
AC005154.8, OR2W5, AGGF1, IRGM, CHMP3, CYCSP43, RPL36AP6, CABYR, RP13-1032I1.10, UQCRQ, MYEOV, GAL, COX14, CH507-216K13.1, RP1-217P22.2, GJD3, CDRT15P14, SLC25A5, SLC25A21, POPDC2, RENBP, BHLHA15, LGALS17A, HOXB13, GJB3,
SNRPCP20, CLEC10A, PLEKHG4, KRTAP2-3, C11orf86, TP53I3, PKD1L2, RWDD4, CTAGE8, TNFRSF10A, RP11-452D2.1, CHIC2, KIF7, RP11-154P18.2, PITX1, RRP1B, ITPR3, PFN1, MTND4LP5, TSNAXIP1, RPSAP52, PEX2, CFTR, AC019129.1, DDX31,
PRAM1, MTA2, FAM124B, SLCO1B3, G6PD, MYO1C, RP1L1, RP11-307A17.2, MGC2752, RAD51C, TEKT3, TCL1A, RP3-499B10.3, MROH7, MAP3K4, KLK10, AP000347.2, TLDC2, TSBP1, TP63, RP11-536P16.4, EIF5A, NOG, CUL7, SHC1,
STKLD1, NBPF11, MLNR, MTND4P35, IRAK1, ERN2, KRT18P21, COL14A1, H2AZP4, GIGYF1, CARINH, FLII, RP11-550C4.4, BCO2, AC083899.1, VARS1, MCIDAS, GCLC, RP11-757O6.7, SP110, MCM9, TRNP1, KANK2, LMNB2, TUBBP2,
ECEL1, MICC, ALX4, RP11-529J17.1, MALL, MAPK13, PLPP2, CHD3, RP11-29O6.2, DDX39A, DSG2, PKM, RARG, SOX12, SLC4A2, HOXA10, IQCE, EIF1P2, SACK1H, NPLOC4, RHOF, AC005752.10, ADAT1, PUM3, TXNRD1,
NUTF2P8, ELP6, ARSF, MCM10, RP11-11L12.2, PRAME, S1PR3, DNAJC5G, SPACA7, PPAN-P2RY11, ICAM1, RP11-659G9.1, MISP, ASPH, PYCR1, OSMR, CDK5RAP2, PTPRA, HSPD1P16, PRSS56, TWIST1, CYCSP6, MYCN, ADH5, TPTE2P6
